Organism: Homo sapiens
Source: Enrichr library Virus-Host PPI P-HIPSTer 2020
Set type: human proteins that interact, or are predicted to interact, with a virus or viral protein
Resource: http://phipster.org/

Genes (21):
STAT3 EP300 FLNA VCAM1 CSNK2A1 B2M BRCA1 ICAM1 APP LILRB1 NPM1 CD8A ITGA4 CD55 BAG3 SUMO2 ELAVL1 GRB2 FN1 STAT1 SRC

Gene list: Human cosavirus E VP3
